Salla Disease Infantile Sialic Acid Storage Disease
Homo sapiens, SMPDB, Enrichment Map gene sets

Identifier: SMP0000240

Genes (17):
NANS, HEXA, NANP, AMDHD2, GFPT1, SLC17A5, GNPNAT1, UAP1, NAGK, HK1, PGM3, CHIT1, GNE, RENBP, CMAS, GNPDA1, NPL
